MP_INCREASED_OXYGEN_CONSUMPTION
Mus musculus, MSigDB 2026.2.Mm, Mammalian Phenotype Ontology

greater than the normal rate at which oxygen enters the blood from alveolar gas; this is equal in the steady state to the consumption of oxygen by tissue metabolism throughout the body

Exact source: MP:0005289

Members (120):
Abcg1, Abhd6, Acacb, Acad8, Acot11, Acot13, Actb, Adam29, Adamts7, Adck2, Adcy3, Adgra1, Adipoq, Agpat2, Akap9, Akt1, Alkal2, Arhgef11, Arrdc3, Arv1, C1ql4, C1qtnf2, Cav1, Cbl, Ccdc7a,
Ccdc92, Ccny, Ces1d, Chd7, Cideb, Cidec, Cldn2, Clstn3, Cnot3, Cnot6l, Crebbp, Crtc3, Dgat1, Dok1, Eif4ebp1, Epm2a, Eprs1, Etfbkmt, Fabp3, Fcor, Fmo5, Foxa3, Foxo6, Fto, G0s2,
Gnas, Gpat3, Gpr50, Gt(ROSA)26Sor, Hba-a1, Helz2, Hif1an, Ifitm1, Immt, Ins2, Kcnj11, Klf3, Lclat1, Lep, Lepr, Lgals12, Lipe, Lncenc1, Lnpep, Maf1, Mark4, Mgll, Mir378a, Mogat2, Mpzl3,
Ncoa3, Ncor1, Nos1, Nr1d1, Nr2c2, Nsun2, Pask, Plaat3, Plin1, Plin3, Plin5, Pmch, Pnpla7, Pnrc2, Ppargc1a, Ppp1r3g, Rad18, Rbl1, Rpl13a, Rps6kb1, Samd4, Scd1, Serpine1, Sertad2, Sik3,
Sirt1, Slc13a5, Slc25a25, Slc27a5, Slc38a10, Slurp1, Slurp2, Smad2, Synm, Thrb, Timp3, Tlr4, Tnks, Trhr, Twnk, Vgf, Wfs1, Whrn, Xaf1, Zfp217
